Organism: Homo sapiens
Source: Enrichr library Rummagene transcription factors
Set type: gene sets mined from supplementary tables of open-access papers
Resource: https://rummagene.com/

Genes (642):
LFNG, MICU2, OLIG1, CCAR1, PPIL4, TCEAL9, LTBP1, TCF12, FEZF2, CENPH, NAA50, ARHGAP12, CPSF1, YEATS4, PLAG1, PIK3C2A, SACK1D, SATB1, NUP58, MARCKS, POU3F3, ZNF436, NEDD4L, HMMR, TSNAX,
FAM107A, TENT2, PAX6, CNMD, SPINK5, ZNF732, PARP6, IFT80, UTP11, STC2, STK39, SNAP29, UBE2N, UBE2NL, VRK1, HS6ST1, ZBED4, GIPC1, CCNB1, ZNF503, TMEM14C, WDR75, EN2, EIF1AX, RACGAP1,
ZC2HC1A, IGF2BP2, CNOT8, GPX8, IER2, RPRD1A, KLHL9, ANAPC1, TWF1, NOL7, CCNG1, KIFBP, SLITRK2, MBIP, TMEM60, BASP1, RIMS3, PDP1, ZNF595, PHLDB2, MED4, MEX3B, SLAIN1, CDKN1B, ZNF716,
STK26, UBE2T, GALNT12, GPR155, PDGFRA, SLC1A4, AKAP7, SPART, CDCA5, S100A6, SBNO1, PPT1, KIF3A, NLGN3, PHF6, CTDSPL, CREB5, IPO5, MARK1, BBS2, ASF1A, HTRA1, VEZT, BMPR1A, PCDHB15,
ID4, IAH1, H4C15, HNRNPH2, ZNF490, ISL1, MECOM, ACYP1, RECQL, PPTC7, ZEB2, HECTD2, PTBP2, LRP2, B4GALT6, CBX2, HMGCS1, LGALS3BP, RGMA, CD276, PPP2CB, CCNA2, ZIC3, H4C6, MMD,
NR2E1, MTSS1, ZFYVE16, DDX39A, ADGRL2, ENPP2, GINS1, SKA2, NRXN3, PNPLA8, GPD2, UNG, EFNB2, FZD3, TRPS1, MRPL50, SALL1, PDE3B, GLYR1, TNFRSF10B, U2AF2, NKAIN4, ANXA2, ARX, MCM4,
AASS, ARID1B, CBR1, ARFGAP3, PSMD1, ANKLE2, NAV3, RNASEH2A, TGIF1, DLL1, SDC3, ALCAM, LIPA, SLC10A4, ALPL, GLS, ZBTB44, PGM2L1, TMEM14B, FTH1, ASAP1, TOB1, ST3GAL5, CMTM4, UBA2,
ZIC2, PXMP2, RNF6, COLGALT2, VPS13B, TNFRSF10D, VPS37B, EGR3, TRIM28, RNF4, CENPA, ZNF423, PBRM1, EGR2, OIP5, CD82, CDC6, ZBTB46, GAR1, ZC3H4, CELF2, PYGL, PRKCA, ZC3HAV1, STRN3,
CCNC, SEC24B, CSPG5, TMEM128, DHX33, G3BP2, SMARCC2, CNTNAP2, FSCN1, HERPUD2, CSNK1G3, CHST11, GABBR2, NUSAP1, OSBPL8, TMED7-TICAM2, SCUBE3, ARSB, C1QL1, DPP6, CCNG2, UQCRB, RFK, ZNF117, SOCS4,
DACH1, LARGE1, TMEM126A, S100A4, RANGAP1, HNRNPD, CCNJ, MEAF6, TPST2, AURKB, TRIB3, INSIG1, SYNM, ATG3, NQO2, CKAP2, GSN, TFPI, RAB6A, KDM5A, DCT, MEIS2, CADM2, HS2ST1, GPRC5B,
TMED7, LITAF, ARL6IP1, MOXD1, SPON1, FAM171B, RBPMS2, CPSF6, FMR1, ETNK1, MYO5C, NECTIN3, CDK1, RP2, PHC2, PLP1, PRCP, GPC3, TOP2A, RNF182, FUBP3, WNT5B, AHNAK, H4C3, SOX6,
TPD52L1, PBX3, ACKR3, NDRG2, EGF, PPIG, HNRNPA2B1, H4C4, ZFHX3, RING1, PIMREG, SIKE1, PTPN13, FKBP5, PPM1B, GLTP, DGCR2, MTIF2, DAB1, PLCB1, PAG1, MAP4K5, H4C2, GPC6, SLC25A33,
EWSR1, SFRP1, CTNNBIP1, ITGB8, PNMA1, COL18A1, FAT4, TM9SF4, EPHA3, TMEM51, REC8, RAB6D, TNFRSF19, TIMP3, ZNF217, EZH2, GPT2, EIF1AY, HNRNPH1, TRIM9, NET1, LNPK, SSR1, PCDH10, SNCAIP,
COL22A1, FOS, STXBP3, CHD6, TTYH1, NT5DC2, POU3F2, RBMS1, AP1AR, MCM10, RTN4, LIMS1, SMC5, TNFRSF10C, GAS1, APLP1, SHISA2, FOXM1, PPP2R1A, TBC1D9, MKI67, P3H2, FBXO16, DTX4, FANCI,
EIF3A, GNG5, HES5, CLINT1, PMAIP1, CAMK1D, ABCE1, ZDHHC2, PGAP1, CISD1, AFDN, PFDN4, GOLM2, RBL2, IRX2, DZIP1, CD200, SDK2, SFT2D3, RAB3GAP2, CFAP36, SACM1L, MEGF10, TNC, SMOC1,
H4C8, TNFRSF10A, MCM6, POLE2, THY1, UBA1, PAQR8, NHSL1, GDF15, ZBTB18, ISYNA1, CDKN2C, H4C9, THRAP3, SOS2, CHST3, ARMCX1, CTBP1, CIAO2A, PLRG1, TMSB15A, NCALD, ZNF728, RAB31, TRIM71,
ATF2, CACNB2, KLF10, DHFR2, LYPD1, RNF13, NUF2, CAP2, SH3GLB1, PITPNC1, TMEM14DP, FEZ1, STARD3, SCG2, NUP37, DYNC1I2, CYTH2, YTHDC2, GABPA, HPS3, TRIB1, H4C13, ADAMTS3, STAT5B, PRKDC,
TMEM170B, UBE2A, MYADM, API5, TNFRSF21, ZNF718, FXYD6, IGF1R, RAB10, KIF23, ANKRD50, SENP6, NAP1L2, GOLPH3, SLC6A1, PM20D2, RRM2, RFC5, PATZ1, MT2A, TRA2A, EIF5B, PIEZO1, FASTKD1, H4C12,
SAR1A, MYL9, SALL3, RASA1, HDGF, ANO6, SUDS3, DHX36, FRAS1, HEATR5A, ZNF726, COL11A1, PIP4P2, LSM6, LIX1, PLTP, DHTKD1, SELENOW, GGH, ATG12, CKS1B, E2F7, CDON, EPB41, MAML2,
SORBS2, TTK, ZNF708, TMSB4X, GABRB3, FZD10, GLI3, CENPN, PTGR1, NRARP, BAZ2A, PEG10, KLHL23, GRM3, KIF2C, EMC2, NOP58, EFHD1, ITPRID2, BTAF1, COL4A6, EYA2, IFT81, RRAS2, DAZAP2,
GUCY1B1, MT1X, WASF1, USP33, H4C5, SLC71A2, GSTM3, BCKDHB, COL4A1, NCAN, BOC, CKAP5, SPOCK1, ZNF90, SCRG1, RAB6C, FUT9, ATP2B4, TCF3, EPHA7, PSAT1, H4C1, DNAJB5, SRGAP2, EIF2AK4,
MAGT1, MAF, FXYD6P3, EMX2, SH3BGRL3, TSPAN12, ZNF385B, DCTD, CA12, ACBD5, DOCK1, SGTB, DOCK11, KANK1, WIPF1, H1-0, DMTF1, FGFR3, PLPP3, ABCD3, TMEM14EP, WDR11, CYP51A1, TPBG, ZWINT,
PCMTD1, TMEM131, TWSG1, PSPC1, SOX9, FUT8, TAF2, EGR1, LIMCH1, HPCAL1, MDGA2, H4C11, CACHD1, RNF5, DHFR, ASPM, ZNF710, MYO5A, DOCK10, SMC3, FBRSL1, VPS26A, HMGB3, CETN3, NWD2,
ANXA2P2, MAP4K4, STAG2, BLOC1S6, FABP7, LCOR, TRIM41, GNG5B, CEP170, FHOD3, PPA2, CCDC90B, NOS2, H4C14, PAQR3, WSCD1, LPAR4, RAB13, LGALS1, SEMA5B, DSC2, LUZP2, ARMCX2, VAV3, UBE2C,
EID1, BAZ1A, TRIL, MAD2L1, HOMER1, MAP4, CEMIP2, OPCML, GABARAPL2, OGT, KLHDC8B, PCLAF, CDK8, FRZB, PTPRZ1, ZIC4, PSMD12, DTL, CBL, CMIP, RFX4, RNF7, GRIP1, TACC2, BST2,
MMP14, H4C16, STAU2, DNAJC4, LAMB1, XYLT1, GINS2, ARID4B, VASH2, ATAD2, ARHGEF6, FRMD6, RAB6B, CAST, PMP2, BCAN, KLHL24

Set: PMC4383005-ncomms7500-s3.xlsx-Supplementary Table3-Supplementary Data 2 HES5 Vs HES5- Expression Intensity Ratios During NSC Progression HES5
Study: PMC4383005
